Organism: Homo sapiens
Source: ChEA3 tissue library, osteoblast
Content: genes co-expressed with the factor in samples of this tissue

Co-expressed genes (300):
ZNF783, ZNF671, SLC7A6, ADCY6, SSH1, PITPNM2, MSL1, SS18, SMARCD3, ZNF251, BMP1, ARHGEF17, GNB3, MBD1, ZNF211, MCL1, DVL3, LIMS2, TBC1D20, DMPK, PHF8, CDC42BPB, NRBP2, SS18L1, FHIP2B,
SLC37A3, ENTPD4, FNBP4, ELMO2, PLEKHG2, ADAMTS7, IL18BP, GPBP1L1, ZNF134, PHLDB1, TNRC6A, ZNF547, ZNF418, ZBTB40, PRPF39, DOCK6, WWC3, USP20, CRIPAK, BTRC, SLC12A4, ZFC3H1, CCNL2, GORASP1, ADCY10P1,
FARP2, DUSP8P5, ZNF182, VPS26B, SUN1, MED23, INPPL1, ZNF512B, RBM5, IFFO2, FHIP1B, DCAF5, ZNF767P, THOC2, GABBR1, RGL4, ATXN1L, RNF146, ZNF154, WBP1L, SRSF11, ARMCX4, SIDT2, GLUD1P3, PDXDC1,
SMURF1, NCOA3, CRAMP1, PDPK1, RBAK, AHDC1, BTN2A3P, PUM1, FSTL1, DGKQ, BAZ2A, KMT5B, PPP1R14A, SUDS3, ZNF224, OSBPL2, ZNF248, CHPF2, EXD2, TRAF5, CCDC146, VCL, PTPRM, DENND11, INHA,
PRDM2, ZBTB5, MARCHF6, GBA2, ALG2, EP400P1, LHX4, RNF207, GLT8D1, TMEM175, CTC-281F24.5, GARRE1, OSBPL7, MCU, ARHGEF7, LENG8, HERC2P2, PHKA2, SLMAP, COG3, FBH1, TNFAIP1, RP11-274B21.4, ZNF607, CRYGS,
TRPM4, CSRNP2, ASAP1, SEC24B, RP11-295P9.13, LDLRAD2, NDEL1, PON2, N4BP1, NOMO1, ERLEC1, ADAMTS10, WDR26, S100A1, CYP2E1, PLEKHA8, RP11-456N14.6, UVSSA, KLC1, ZNF12, USP47, CLK2, ACAD11, CEACAM19, TM9SF4,
CCDC186, USP42, ZNF862, RBM39, FAM91A1, CCNT2, MOSMO, FAM156A, SETD5, RP11-793H13.10, UBXN4, SAXO4, GPR107, ITGA1, CREBZF, RP11-419C5.2, CUEDC1, TTC17, CAMTA2, ADAM9, RABGAP1, CICP14, TSSK4, ERBB2, ATRN,
UBP1, COL4A2, RP11-326C3.16, GFPT1, ZNF587, SF3B1, SPEN, EIF4G3, KDM5B, LAMB1, COL4A1, RP11-521C10.1, SLC44A2, PCF11, LMF1, OVGP1, POMT1, ABCD1, ANGEL1, MMP25, POFUT2, SEPTIN8, PXDN, DAAM1, FEM1B,
PLPP5, MYSM1, STX16, SYVN1, POGZ, ZNF655, RPS4XP16, AC063976.7, RNF103, TOM1L2, ZNF449, QRICH2, ZNF514, PLXNA3, RNF19A, CAPRIN2, TAF1, LRRC39, ZNF112, ZNF24, ZKSCAN8, COL3A1, BEST4, RC3H2, AHSA2P,
TREH, STRIP1, AF011889.5, TRIM52, SON, NPHP3, SEC24D, DCAF8, DIPK1A, GON4L, ZNF275, PIAS3, MIA3, STK38, SUPT7L, COG7, AC068279.3, PIGG, ZNF276, KLHL5, TRIM3, RP11-228M15.1, MTCL2, GLI4, STK36,
OGT, ZNF234, TM9SF3, RP11-561B11.2, TRAPPC14, EP300, NCKAP5L, GPR173, ARID4B, PPAN-P2RY11, FAN1, LRRC41, TWSG1, NTN4, CLCC1, MBD6, SEPTIN5, SLC46A1, MICAL1, TM2D3, AMMECR1L, APBB3, TMEM167B, MRPS31P5, TMEM63A,
SETD2, TRAPPC10, ZFAND5, PPIC, PPT2-EGFL8, ZNF561, TRO, IGFBP7, MSRB3, MPHOSPH8, PPP1R15B, TBC1D3L, GATAD1, RIC1, PHF12, LCAT, ATAD1, GOLGA2, TNFRSF25, IZUMO4, TMCC1, VN1R1, TBC1D3B, DCAF10, MEF2A

Transcription factor: ZNF550 (zinc finger protein 550)
